# Childhood-onset common variable immunodeficiency phenotype due to ARHGEF1 deficiency

Organism: Homo sapiens
Source: Orphanet rare diseases and associated genes

Associated genes (1):
- ARHGEF1 (Rho guanine nucleotide exchange factor 1): disease-causing germline mutation(s), PMID:30521495

Identifier: ORPHA:696942
Parent terms: is a Common variable immunodeficiency phenotype due to germinal monogenic mutation
